Kinase: PIK3CG (phosphatidylinositol-4,5-bisphosphate 3-kinase catalytic subunit gamma)
Species: Homo sapiens
Database: KEA3, PhosphoSitePlus 2021 library
Content: substrates from PhosphoSitePlus

Substrates (3):
- SET (SET nuclear proto-oncogene)
- PIK3CG (phosphatidylinositol-4,5-bisphosphate 3-kinase catalytic subunit gamma)
- SRC (SRC proto-oncogene, non-receptor tyrosine kinase)
